Organism: Homo sapiens
Source: ChEA3 tissue library, skin
Content: genes co-expressed with the factor in samples of this tissue

Co-expressed genes (300):
RP11-219G17.6, AADACL4, SPDYE20P, RP11-129B9.1, TOX4P1, RIBC1, RP11-192M23.1, CNOT6LP1, FAUP2, ENO1P4, TP53TG3, RP11-510I6.3, PSAT1P2, SPDYE14, CTC-224D3.1, CTD-2026G22.1, RP5-984P4.1, RPL7P24, KCTD9P2, RP11-57K17.1, KLF3P1, GLRXP1, AC006014.7, RP11-355O1.7, DDX18P5,
RP11-328C8.2, RP11-812I20.2, ACTP1, FDPSP5, ANKRD20A2P, DFFB, RP11-494K3.2, RP11-342M1.6, FMO3, HPX, RPL7P8, TSEN2P1, GUSBP10, SNX19P3, TMEM143, RPL18P10, RP11-462L8.2, RIMKLBP2, AC009500.2, COXFA4P2, VDAC1P4, FBXW11P1, RPL5P26, CFAP141, RPL30P7,
GAPDHP41, RP11-312J18.3, PPIL3, CTC-287O8.1, CTD-3035D6.1, RP11-846F4.11, AP000436.4, RPS6P7, CSNK1A1L, ALDOAP2, C1orf167, RPL18P11, GAPDHP15, ATF4P4, HDX, HMGN2P10, MISFA, RPL9P31, CALM2P1, RPL7P47, CTD-2186M15.1, RP11-522B15.1, TCEA1P4, RP11-641C17.2, TMEM53,
GALNT9, RP11-40G16.1, RP11-100N21.1, ADPRM, RP11-317G22.2, RP11-317B7.2, OVCH1, KRT8P13, KLF8P1, RPS26P52, SLC4A1APP1, AC007325.1, RPL5P3, RP11-459A10.1, RP11-501C14.9, C8orf48, TMEM35B, PDILT, TTC8, EEF1A1P27, RPL35AP19, DERL2, RP11-169K16.8, RPL5P8, TRIM39,
RP11-574M7.2, RP11-654E17.2, RP11-142L4.2, POM121L7P, RP3-337H4.6, ALDH1A1, RP11-397E7.2, ANG, POM121L14P, RP11-864G5.1, RPL23AP43, KRT18P66, RPL7P37, ZNF765, ZDHHC8BP, TMED11P, RP11-534L20.4, RUNDC1, NPM1P23, RPS3AP5, COA8, RP11-49C9.2, CDC26, KNG1, ZNF19,
NACAP7, TMSB4XP4, HSPA1L, XRCC6P4, ZNF630, AC090804.1, TATDN3, RPL7P48, ZNF883, MINAR2, SLC7A9, RCN1P1, RP11-185N2.1, BSND, RSPH10B2, EEF1B2P6, MEIG1, PRAMEF1, EEF1A1P14, GHC-210E9.2, TLK1, ATP6V1G1P3, CYP3A43, PAN3, DDX43,
ORAI3, LILRA2, RPL12P43, CYP20A1, RPS10P14, ARSG, ST13P19, SUMO1P3, RP11-112N19.1, HNRNPA1P70, GSPT2, ART5, AL049794.1, AC019109.1, KRT18P34, NUB1, RP11-474G23.1, UBA52P8, RP11-396M11.1, VSIG1, ZNF835, EEF1A1P8, RP11-771F20.1, PTS, AC097711.1,
RP11-111F16.2, RP11-756G12.1, PSG11, NPIPA7, RP11-270M14.1, SLC51A, AKR1C4, PRAC2, OSTCP4, DPYSL2, PPIAL4F, TIMM9P2, USP26, KCTD19, TMEM209, RPL10P5, CTD-2158P22.1, FAM221B, MTND4P30, KBTBD12, PSG1, R3HCC1L, RBPJP6, RP11-439L8.2, EEF1A1P26,
UBBP3, GPS2P1, IFITM9P, RPL7P25, RPL17P25, EXOC3L2, RPL15P2, RP11-564A8.4, TATDN1, EEF1GP5, TLR10, RP11-174O3.1, NDUFB9P3, LIMS3, RP11-671E7.1, FKBP1C, AC139143.2, RP11-229P13.2, HNRNPA1P52, NR1I3, AL354828.1, GPR173, ENPP7P8, ELAC1, CDH17,
POLN, ACTG1P9, PKNOX1, EEF1GP1, IFITM2, SEC22B, MXRA5Y, CACUL1, RP11-205M3.1, AC018738.2, AC005176.2, PMS2P3, FTLP2, RP11-419C5.2, IL10, MRPS31, ACTG1P1, SLC16A4, NBPF17P, AMY1B, SLC25A41, RP11-288E14.2, S100A11P1, NPHS1, NPM1P42,
HSPA8P18, GAPDHP72, COX6B2, RP11-553P9.1, HECTD2, SIGLEC8, RP11-73B8.1, NPFFR2, GPR22, RPL7P23, ZNF969P, RPL21P111, RP11-434D12.1, RP11-278L15.6, RP4-603I14.3, FNIP1, PRXL2C, RPL3P9, CAGE1, AMD1P4, PHKG1, NANOGP1, FAM114A1, RP11-889L3.1, AC093107.7,
CD72, SLC12A3, RP11-548K23.11, CTH, RPL23AP10, CFAP97D1, GSTT4, Z97634.3, C1orf174, EIF4EP2, POU5F1B, FTLP3, ANXA2P1, WFDC8, ITGAE, PSMG2, RP11-809N15.3, GAPDHP38, PSAT1P1, ODAD1, RPL21P7, MTNAP1, RP11-159H3.1, DYDC1, RP11-134K1.2

Transcription factor: ZFP2 (ZFP2 zinc finger protein)
